Gene list: CAFFEINE
Species: Homo sapiens
Database: Enrichr library DGIdb Drug Targets 2024
Set type: protein targets of a drug or compound
Resource: https://dgidb.org/

Genes (27):
OGG1, TOP1, GRM1, DRD2, CACNA1S, FGF2, MYO9B, TRPC1, SHH, PTGER1, IL2RA, CYP2A6, CYP2C19, AR, GFAP, CAMK2B, CYP2C9, CYP3A4, ADORA2A, ADORA3, CYP1A2, CYP2D6, ADORA1, PDE4B, VDR,
NOS1, ADORA2B
